GO term: stereocilium tip
Species: Xenopus tropicalis
Database: Gene Ontology annotations
Description: A distinct compartment at the tip of a stereocilium, distal to the site of attachment to the apical cell surface. It consists of a dense matrix bridging the barbed ends of the stereocilium actin filaments with the overlying plasma membrane, is dynamic compared to the shaft, and is required for stereocilium elongation.
Identifier: GO:0032426
Parent terms: is a cellular anatomical structure; part of stereocilium
Aspect: cellular component
Evidence codes: IBA biological aspect of ancestor

Genes annotated directly: is active in, IBA (6):
myo3a, myo3b, pdzd7, strc, ush1c, whrn
